PLAGL1 (Homo sapiens): relations recorded in MSigDB transcription factor motif sets

PLAGL1 has its expression controlled by E2F1; E2F4; GATA1; HNF4A; MAX; MEF2A; MYC; MYCN; NR3C1; PAX4; POU2F1; RB1; STAT5A; STAT5B; TFDP1; TFDP2; TLX2; ZEB1.